lung neoplasms
Homo sapiens, Harmonizome dataset GAD Gene-Disease Associations

Set type: disease
Association: gene-disease associations curated from genetic association studies
Measurement: genetic association by data aggregation from genome-wide association and other genetic association studies

Genes (14):
ACTA2, BAG6, CHRNA3, CLPTM1L, CYP2F1, GPC5, HYKK, IL1RAP, MTMR3, RBMS3, SOD2, TERT, TGM5, TP63
